Gene list: TG(18:1(11Z)/20:4(5Z,8Z,11Z,14Z)/20:5(5Z,8Z,11Z,14Z,17Z))
Species: Homo sapiens
Database: Harmonizome dataset HMDB Metabolites of Enzymes
Link: http://www.hmdb.ca/metabolites/HMDB49488
Set type: metabolite
Association: protein-metabolite associations by manual literature curation
Measurement: association by literature curation

Genes (34):
- APOA1 (apolipoprotein A1)
- APOA4 (apolipoprotein A4)
- APOA5 (apolipoprotein A5)
- APOB (apolipoprotein B)
- APOC3 (apolipoprotein C3)
- APOE (apolipoprotein E)
- CD36 (CD36 molecule (CD36 blood group))
- CEL (carboxyl ester lipase)
- CES1 (carboxylesterase 1)
- CETP (cholesteryl ester transfer protein)
- CPT1A (carnitine palmitoyltransferase 1A)
- CPT1B (carnitine palmitoyltransferase 1B)
- CPT2 (carnitine palmitoyltransferase 2)
- DGAT1 (diacylglycerol O-acyltransferase 1)
- DGAT2 (diacylglycerol O-acyltransferase 2)
- LIPA (lipase A, lysosomal acid type)
- LIPC (lipase C, hepatic type)
- LIPE (lipase E, hormone sensitive type)
- LIPF (lipase F, gastric type)
- LIPG (lipase G, endothelial type)
- LPL (lipoprotein lipase)
- MGLL (monoglyceride lipase)
- MOGAT1 (monoacylglycerol O-acyltransferase 1)
- MOGAT2 (monoacylglycerol O-acyltransferase 2)
- MOGAT3 (monoacylglycerol O-acyltransferase 3)
- MTTP (microsomal triglyceride transfer protein)
- P4HB (prolyl 4-hydroxylase subunit beta)
- PLB1 (phospholipase B1)
- PNLIP (pancreatic lipase)
- PNLIPRP1 (pancreatic lipase related protein 1)
- PNLIPRP2 (pancreatic lipase related protein 2 (gene/pseudogene))
- PNPLA3 (patatin like domain 3, 1-acylglycerol-3-phosphate O-acyltransferase)
- PNPLA4 (patatin like domain 4, phospholipase and triacylglycerol lipase)
- SLC27A1 (solute carrier family 27 member 1)
